# Triple Negative Breast Neoplasms

Organism: Homo sapiens
Source: DisGeNET, curated associations
Class: Neoplastic Process

Associated genes (4):
- YAP1 (Yes1 associated transcriptional regulator): score 0.39; CTD; 1 papers
- KRAS (KRas proto-oncogene, GTPase): score 0.36; CTD; 1 papers
- LRP6 (LDL receptor related protein 6): score 0.35; CTD; 1 papers
- MIR873 (microRNA 873): score 0.32; CTD; 1 papers

UMLS: C3539878
